Organism: Homo sapiens
Source: Enrichr library Rummagene transcription factors
Set type: gene sets mined from supplementary tables of open-access papers
Resource: https://rummagene.com/

Genes (19):
CYSLTR2, PRG2, TMOD3, GCNT4, B3GALT1, SLC35E1, HRH2, GREM2, HAO2, TRPC4, KCNH4, ZNF407, IMPG2, CTNNA3, TP73, TCP10L, TLR8, MS4A12, KIRREL1

Gene list: PMC3470785-NIHMS377161-supplement-12.pdf-421-PRDM5 PRDM5
Study: PMC3470785
